Organism: Mus musculus
Source: miEAA, miRTarBase mature

microRNAs (4):
- mmu-miR-362-3p
- mmu-miR-760-5p
- mmu-miR-329-3p
- mmu-miR-1b-5p

microRNA set: Prmt8
